# Otofaciocervical Syndrome 2

Organism: Homo sapiens
Source: Rat Genome Database disease ontology annotations
Evidence codes: IAGP association of genotype and phenotype

Genes annotated directly (1):
- PAX1 (paired box 1): IAGP from ClinVar; IAGP from OMIM; IAGP from ClinVar PMID:1889089; 3 more

Identifier: DOID:9002479
Synonyms: OCULO-AURICULO-VERTEBRAL SPECTRUM; OFC2; OTFCS2; PAX1-RELATED CONDITION
Parent terms: is a branchiootorenal syndrome
